Organism: Mus musculus
Source: DoRothEA, low-confidence levels D and E
Confidence scale: A (highest, curated) to E (lowest, predicted from motifs or co-expression)

Confidence E, positive mode of regulation (146):
AI661453, Ggt6, Ap1m2, Sgpl1, Rbm47, Coro2a, Lypd3, Sack1f, Tmprss13, Krt80, Il22ra1, Smagp, Rhbg, Cldn4, Wwc1, Tmem184a, Mcm10, Tlcd1, Arhgap27, Tlnrd1, Vdr, Gid8, Nectin4, E2f2, Gltp,
2610528J11Rik, Ephb4, Vgf, Gale, Sgpp2, Slc4a11, Zfy2, Ptpn3, Baiap2, Rab25, Gna15, Ttc22, Daglb, Slc52a3, Muc1, Krt19, Cdc20, Mturn, Mta2, Ptk6, Aspg, Scamp2, Hal, Rdh12, Tgfbr2,
Hyal2, Degs2, Nsdhl, Dsc2, Zyg11a, Ovol1, Nkpd1, Nup50l, Plagl2, Aloxe3, Sh3pxd2b, Tmem79, Sema3f, Inava, Sdr16c5, Ctnnbip1, Dgat2, Arf6, Elovl1, Arhgef5, Ubash3b, Lingo3, Prrg4, Sh3bp1, Trim29,
Atg9b, Tmem86a, Col17a1, Pdzk1ip1, Abcc3, Adgrg1, Cpm, Tspan14, Bcl10, Rasal1, Pcdh1, Nectin1, Edn3, Bspry, Sack1e, Endou, Stk17b, Casp3, Fgfr3, Mapk13, Map3k9, Il1r2, Sirt7, Prkab1, Rapgefl1,
Sphk1, Scnn1a, Plekhg6, Zfp185, Lad1, Mall, Zbtb7b, Iqank1, Lcn6, Sdcbp2, Id1, Mfsd2a, Jup, Cdk5r1, Adam15, Sack1g, Rps6ka1, Pkp3, Tbc1d10a, Epha1, Myh14, Trim11, Rnf32, Zfp956, Caskin2,
Espl1, Cracdl, Pop1, Gprin2, Efna3, Pkp1, F11r, Nup50, Sdc1, Spint1, St14, Tmem171, Slc16a13, Zfy1, Sack1h, Nras, Crybg1, Eps8l2, Hmgb3, Spns2, Niban2

Transcription factor: Sp6 (trans-acting transcription factor 6)
